membrane protein ectodomain proteolysis
Mus musculus, Gene Ontology annotations

The proteolytic cleavage of transmembrane proteins and release of their ectodomain (extracellular domain).

Identifier: GO:0006509
Synonyms: ectodomain cleavage
Parent terms: is a membrane protein proteolysis
Child terms with annotated genes: constitutive protein ectodomain proteolysis (1)
Aspect: biological process
Evidence codes: IBA biological aspect of ancestor; IDA direct assay; IEA electronic annotation; IGI genetic interaction; IMP mutant phenotype; ISO sequence orthology; ISS sequence or structural similarity

Genes annotated directly (19):
- Bace1 (beta-site APP cleaving enzyme 1): involved in, IMP PMID:29325091; IBA; IEA; ISO
- Rbmx (RNA binding motif protein, X chromosome): involved in, ISO
- P2rx7 (purinergic receptor P2X, ligand-gated ion channel, 7): acts upstream of or within, IMP (occurs in T cell; occurs in spleen) PMID:17286969
- Bace2 (beta-site APP-cleaving enzyme 2): involved in, ISS; IBA; ISO
- Aph1c (aph1 homolog C, gamma secretase subunit): acts upstream of or within, IGI with Aph1b (occurs in brain) PMID:18626010
- Adam19 (ADAM metallopeptidase domain 19): acts upstream of or within, IDA (occurs in fibroblast; has input PR:000044823) PMID:11116142; IDA (occurs in fibroblast; has input PR:000044838) PMID:11116142; IMP (occurs in fibroblast; has input PR:000044823) PMID:11116142; IMP (occurs in fibroblast; has input PR:000044838) PMID:11116142; 1 more | involved in, IBA
- Adam9 (ADAM metallopeptidase domain 9): acts upstream of or within, ISO | involved in, IDA PMID:19273593; IDA PMID:22480688; IBA; ISO
- Adam17 (a disintegrin and metallopeptidase domain 17): acts upstream of or within, IDA (has input Sema4d) PMID:26651291; IDA (has input Ncam1) PMID:26651291; IMP (has input Neo1) PMID:26651291 | involved in, IDA PMID:15691827; IDA PMID:17245433; IMP (has input Tnf) PMID:9034190; IBA; 2 more
- Gm7324 (predicted gene 7324): involved in, ISO
- Adam10 (a disintegrin and metallopeptidase domain 10): acts upstream of or within, ISO | involved in, IDA PMID:17245433; IMP PMID:29325091; IMP PMID:29430990; IMP PMID:30639848; 4 more
- Aph1b (aph1 homolog B, gamma secretase subunit): acts upstream of or within, IGI with Aph1c (occurs in brain) PMID:18626010
- Dag1 (dystroglycan 1): involved in, IEA; ISO
- Rbmxl1 (RNA binding motif protein, X-linked like-1): involved in, ISS; ISO
- Psen2 (presenilin 2): involved in, ISS; IBA; ISO
- Prtn3 (proteinase 3): involved in, ISO
- Psen1 (presenilin 1): involved in, ISS; IBA; ISO; IEA
- Cwh43 (cell wall biogenesis 43 C-terminal homolog): acts upstream of or within, IMP PMID:34380733
- Prkcq (protein kinase C, theta): involved in, IDA PMID:9857183
- Mmp7 (matrix metallopeptidase 7): acts upstream of or within, ISO

Genes annotated directly: involved in, ISS; IEA; ISO (7):
Aph1a Erap1 Myh9 Ncstn Psenen Sppl2a Sppl2b

Shown not to apply (2):
- Sppl2c (signal peptide peptidase 2C): involved in, ISS
- Sppl3 (signal peptide peptidase 3): involved in, ISS
